Organism: Homo sapiens
Source: Human Phenotype Ontology gene annotations

Genes with this phenotype in their diseases (2):
- SLC4A11 (solute carrier family 4 member 11): Congenital hereditary endothelial dystrophy type II (ORPHA:293603, occasional)
- COL17A1 (collagen type XVII alpha 1 chain): Epithelial recurrent erosion dystrophy (ORPHA:293381, frequent)

Phenotype: Irregular astigmatism
A type of astigmatism in which the principle meridians are not 90 degrees apart and which is associated with loss of vision.
Identifier: HP:0031792
Parent terms: is a Astigmatism
